Campomelic dysplasia
Homo sapiens, Enrichr library Rare Diseases AutoRIF ARCHS4 Predictions

Set type: genes associated with a disease
Resource: https://amp.pharm.mssm.edu/geneshot/

Genes (200):
ABL1 ACIN1 ACTN1 ACTN4 ADCY6 ADGRA2 AKT1 AKT1S1 ANKRD52 AP3D1 APP ARFGAP1 ARHGAP35 ARHGEF11 ARHGEF17 ARHGEF40 ASXL1 ATN1 ATP2B4 ATRN BAG6 BCAR1 BCL9L BTBD2 CARM1
CAVIN1 CCN2 CD151 CDC42BPB CDC42EP1 CENPB CHPF CHPF2 CHST3 CIC CKAP4 CLPTM1 CNOT12 COL16A1 COL18A1 COL4A2 COL5A1 COL5A2 COL6A1 COL6A2 CPSF1 CSPG4 CTDSP2 CTNNA1 CTNND1
CUEDC1 CUL7 DAB2IP DAG1 DAPK3 DENND2B DVL3 ECE1 EFEMP2 EIF4G1 EMILIN1 EPHB4 ERF ERGIC1 EVC EXOC7 EXT1 FAM168B FGFRL1 FKBP10 FLNA FN1 FOXP4 FSTL1 GALNT2
GANAB GBF1 GIPC1 GNB2 GPC1 GPR107 GTF3C1 HDLBP HEG1 HNRNPUL1 INPPL1 INTS1 ITGB5 KDM5C KIRREL1 LAMB1 LAMB2 LAMC1 LASP1 LMNA LRP1 LRP10 LRP5 LTBP3 LZTS2
MAN1B1 MAP4 MARVELD1 MAST2 MBTPS1 MEGF8 MLLT1 MMP15 MOGS MPRIP MRC2 MXRA8 MYH9 MYO1C MYOF NACC1 NCKAP5L NCOR2 NDST1 NFE2L1 NIBAN2 NID1 NOMO1 NOP9 NOTCH2
NUCB1 NUMA1 OBSL1 OSMR P4HB PARVA PCNX3 PDLIM7 PHC2 PHRF1 PLCG1 PLOD1 PLOD3 PLXNA1 PLXNB2 POFUT2 POLR2A PRKCSH PRR12 PRRC2A PRRC2B PTK7 PTMS PTPN23 PTTG1IP
PXDN RAB11FIP5 RAI1 RHBDF1 RP11-958N24.1 RRBP1 RUSF1 SBF1 SCAF1 SCARF2 SCRIB SDF4 SEC16A SEC61A1 SELENON SEPTIN9 SERPINH1 SH3BP4 SH3PXD2A SH3PXD2B SHC1 SKI SLC12A4 SLC39A7 SLC4A2
SMG5 SMTN SNX33 SORBS3 SPARC SRCAP STRN4 SUPT6H SYDE1 TAOK2 TEAD1 TIMP2 TMEM184B TMEM63B TNRC18 TRAM2 TSPAN9 TTYH3 UBA1 UPF1 VASN ZC3H7B ZCCHC24 ZDHHC5 ZSWIM8
